# 3-methyl-2-oxobutanoate hydroxymethyltransferase activity

Organism: Pseudomonas aeruginosa PAO1
Source: Gene Ontology annotations
Aspect: molecular function
Evidence codes: IBA biological aspect of ancestor; IEA electronic annotation

Catalysis of the reaction: 5,10-methylenetetrahydrofolate + 3-methyl-2-oxobutanoate = tetrahydrofolate + 2-dehydropantoate.

Genes annotated directly (2):
- PA1598 (3-methyl-2-oxobutanoate hydroxymethyltransferase): enables, IEA; IBA
- panB2: enables, IEA; IBA

Identifier: GO:0003864
Parent terms: is a hydroxymethyl-, formyl- and related transferase activity
